Organism: Homo sapiens
Source: TransmiR v3, ChIP-seq

Level 1: binding at a predicted promoter (13):
- hsa-mir-12136
- hsa-mir-1302-10
- hsa-mir-1302-3
- hsa-mir-2467
- hsa-mir-26a-1
- hsa-mir-4440
- hsa-mir-4441
- hsa-mir-4485
- hsa-mir-4520-2
- hsa-mir-4793
- hsa-mir-626
- hsa-mir-6752
- hsa-mir-7-3

Level 2: binding at a promoter supported by high-throughput data (6):
hsa-mir-1253, hsa-mir-2909, hsa-mir-3680-1, hsa-mir-4519, hsa-mir-5001, hsa-mir-6859-3

Transcription factor: ZNF30 (zinc finger protein 30)
